# Disease

Organism: Homo sapiens
Source: miEAA, miRPathDB Reactome mature

microRNAs (95):
- hsa-miR-182-5p
- hsa-miR-652-3p
- hsa-miR-130a-3p
- hsa-miR-100-5p
- hsa-miR-505-5p
- hsa-miR-195-5p
- hsa-miR-331-3p
- hsa-miR-200c-3p
- hsa-miR-23b-3p
- hsa-miR-1296-5p
- hsa-miR-6717-5p
- hsa-miR-16-5p
- hsa-miR-7152-5p
- hsa-miR-22-3p
- hsa-miR-30d-3p
- hsa-miR-30a-3p
- hsa-miR-132-3p
- hsa-miR-31-5p
- hsa-miR-214-3p
- hsa-miR-125b-5p
- hsa-miR-6508-5p
- hsa-miR-101-3p
- hsa-miR-92a-3p
- hsa-miR-29b-3p
- hsa-miR-624-5p
- hsa-miR-296-5p
- hsa-miR-30e-3p
- hsa-miR-152-3p
- hsa-miR-125a-5p
- hsa-miR-148a-3p
- hsa-miR-574-3p
- hsa-miR-519b-5p
- hsa-miR-193b-3p
- hsa-miR-26a-5p
- hsa-miR-523-5p
- hsa-miR-27a-3p
- hsa-miR-518f-5p
- hsa-miR-8067
- hsa-miR-324-5p
- hsa-miR-143-3p
- hsa-miR-485-3p
- hsa-miR-221-3p
- hsa-miR-520c-5p
- hsa-miR-145-5p
- hsa-miR-34a-5p
- hsa-miR-224-5p
- hsa-miR-519a-5p
- hsa-miR-339-3p
- hsa-miR-222-3p
- hsa-miR-200a-3p
- hsa-miR-409-5p
- hsa-miR-651-3p
- hsa-miR-519c-5p
- hsa-miR-126-3p
- hsa-miR-615-3p
- hsa-miR-30c-5p
- hsa-miR-503-5p
- hsa-miR-518d-5p
- hsa-miR-92b-3p
- hsa-miR-3977
- hsa-miR-139-5p
- hsa-miR-518e-5p
- hsa-miR-585-3p
- hsa-miR-423-3p
- hsa-miR-181a-5p
- hsa-miR-140-5p
- hsa-miR-23a-3p
- hsa-miR-425-5p
- hsa-miR-488-3p
- hsa-miR-15a-5p
- hsa-miR-6826-5p
- hsa-miR-155-5p
- hsa-miR-15b-5p
- hsa-miR-550a-3p
- hsa-miR-19a-3p
- hsa-miR-6859-3p
- hsa-miR-31-3p
- hsa-miR-200c-5p
- hsa-miR-1180-3p
- hsa-miR-200b-3p
- hsa-miR-3663-3p
- hsa-miR-1471
- hsa-miR-186-5p
- hsa-miR-218-5p
- hsa-miR-429
- hsa-miR-199a-5p
- hsa-miR-1268a
- hsa-miR-181b-5p
- hsa-miR-324-3p
- hsa-let-7a-5p
- hsa-miR-484
- hsa-miR-27b-3p
- hsa-miR-6716-3p
- hsa-miR-494-3p
- hsa-miR-744-5p
